cel-miR-250
Caenorhabditis elegans, TargetScan Worm 6.2

Method: predicted from conserved seed matches in 3' UTRs; 8mer sites are usually the strongest, then 7mer-m8 and 7mer-A1

Predicted targets with a conserved site (735):
aakg-2, abt-2, aco-1, acr-16, acs-13, adk-1, adm-2, adt-2, AH9.1, aka-1, akir-1, algn-12, alh-3, alh-9, alpha-B-crystallin, alpha-mannosidase, alr-1, aman-3, amidase, aminoacylase-1, apg-1, apl-1, apm-1, aps-1, arf-1,
arf-5, arf-6, ari-2, arl-1, arl-5, arx-3, arx-7, atf-8, atx-2, B0034.5, B0207.2, B0310.2, B0495.7, B0507.3, bath-40, best-22, bicd-1, bli-4, blmp-1, blos-2, bre-1, bre-3, btbd-10, bus-5, C01B10.9,
C02F12.8, C03A3.2, C04G6.4, C05C10.5, C08B11.9, C08G9.1, C09F5.3, C10G8.8, C11G10.1, C12D12.3, C13F10.5, C13F10.6, C14H10.3, C15C8.4, C16D9.6, C18C4.5, C25H3.8, C27A2.7, C27H2.2, C29H12.2, C30B5.2, C34C12.6, C34D4.4, C35C5.10, C36B7.6,
C36E6.2, C40H5.2, C44B7.7, C46F11.6, C48B4.3, C48E7.6, C53B4.3, C54G4.5, C54G4.7, cah-6, cam-1, catp-8, ccm-3, ccr-4, ccz-1, cdc-42, cdd-2, cdk-11.2, cdk-4, ced-10, cee-1, cgt-3, chat-1, chc-1, chd-7,
ciao-1, cisd-1, cka-1, cki-1, clc-1, clic-1, cogc-1, cogc-3, cogc-5, cogc-6, copb-2, copd-1, copg-1, coq-2, cpt-1, cpt-2, crh-1, crh-2, crls-1, csnk-1, ctn-1, cup-5, cutl-6, cyn-5, cytb-5.2,
D1007.3, D1053.3, D1053.4, D2005.6, D2023.3, D2023.6, dab-1, daf-12, daf-16, dbl-1, dct-6, del-2, del-6, dgk-5, dhhc-6, dhhc-9, dhs-30, dlg-1, dmd-6, dmd-8, dmsr-7, dnj-1, dnj-12, dnj-20, dnj-25,
dpm-1, dpm-3, dre-1, dsbn-1, eaf-1, eea-1, eff-1, efn-2, egl-2, egl-38, egl-9, ell-1, elt-1, elt-3, emb-8, emb-9, enpl-1, ephx-1, eps-8, erd-2.2, erp-44.1, erp-44.2, erp72, etfa-1, ets-4,
exoc-7, exoc-8, F01G12.6, F02E9.1, F07C6.4, F10C2.5, F10G7.5, F10G8.8, F11A10.6, F11C7.6, F15G9.5, F18A11.3, F20D1.3, F21D5.7, F22B5.10, F23F12.12, F26A10.2, F26A3.1, F29B9.8, F31E3.2, F32B5.7, F33E11.3, F36D4.4, F36D4.5, F37B12.3,
F38A5.2, F41E7.6, F42C5.9, F42H10.6, F44E7.9, F47G4.4, F48E8.3, F53B1.3, F53C11.5, F53F1.2, F54B3.1, F54D1.6, F54G2.1, F56C9.8, F58A6.2, F58B4.6, F58D5.5, famk-1, fat-4, fath-1, fbn-1, fbxl-4, fcho-1, fibrulin-1D, figo-1,
fkb-6, fkh-7, fln-2, flp-12, flp-25, flp-27, fos-1, fre-1, frh-1, frm-8, fut-1, fut-6, fut-8, gap-2, gar-2, gbb-1, gbf-1, gcc-2, gclm-1, gcs-1, gdi-1, gei-3, gfat-1, gfi-2, gid-2,
glb-18, glb-23, glb-27, glb-3, glb-9, glc-4, gln-1, gls-1, gly-13, gly-3, gly-4, gly-5, gly-6, gly-7, gly-9, glycotransferase, golg-2, golg-4, golg-5, gon-2, gop-1, gos-28, gras-1, gsa-1, gss-1,
gst-15, gtf-2A2, H01A20.2, H03E18.2, H18N23.2, H20J04.6, hacl-1, ham-2, hda-4, herc-1, hgap-2, hipr-1, hlh-10, hlh-2, hlh-30, hpk-1, hpo-27, hpo-30, htt-1, idh-1, ilcr-2, ima-3, ina-1, insc-1, ipla-1,
ipla-7, ire-1, irk-3, itr-1, ivns-1, jamp-1, jmjd-5, jun-1, K01A12.3, K07E3.4, K07H8.12, K07H8.2, K08D8.3, K10G9.2, K11H3.3, kbrl-1, kcnl-1, kcnl-2, kdin-1, kin-20, klp-12, klp-13, ksr-1, lam-2, larp-5,
let-2, let-413, let-502, let-526, let-60, lfe-2, lgc-40, lgc-41, lgc-49, lgc-53, lgc-55, lim-8, lin-10, lin-11, lin-2, lin-23, lin-26, lin-39, lips-1, lit-1, lmtr-3, lnkn-1, lron-7, lsm-3, lst-2,
M02B1.3, M04C9.3, M04F3.4, M106.2, M110.3, mab-10, mab-31, madf-4, magu-2, man(9)-alpha-mannosidase, mans-2, maph-9, mdt-15, mec-2, mec-8, mek-1, mfsd-10, mfsd-12, mfsd-13.1, mgrn-1, mig-15, mig-22, mig-23, mig-38, mig-39,
mina-1, mlcd-1, mnk-1, mnm-2, mnr-1, mob-1, mob-2, mon-2, mpk-1, mtm-1, mtm-3, mtm-6, mtpn-1, mvk-1, mxt-1, nab-1, nbet-1, ncap-1, nck-1, ncl-1, ncr-1, ncs-2, ncx-3, nep-16, nhr-1,
nhr-100, nhr-120, nhr-138, nhr-17, nhr-21, nhr-23, nhr-35, nhr-4, nhr-46, nhr-49, nhr-70, nhr-71, nhx-5, nhx-8, nlp-40, nlp-67, nmrk-1, npr-10, npr-21, npr-3, npr-45, nrfl-1, nsf-1, nspg-13, nsph-1.2,
nssp-16, nssp-35, nssp-62, nssp-70, nssp-81, nstp-1, nstp-10, nstp-2, nsy-1, obr-1, ocr-2, ocrl-1, odd-2, odr-4, odr-8, ogt-1, osta-1, ostb-1, ostd-1, ostf-4, otub-2, pad-1, panl-3, paqr-2, par-1,
par-3, pdxk-1, pdzd-8, peb-1, pek-1, pes-4, pgm-2, pgp-2, phosphatase, phospholipase, pign-1, pigu-1, pigv-1, piki-1, pir-2, pkc-1, pkn-1, pld-1, ppk-1, ppk-3, pqn-51, pqn-73, pqn-96, prkl-1, prmn-1,
prx-1, prx-14, pst-2, ptb-1, ptp-1, ptp-3, ptp-4A2, ptr-5, ptrn-1, puf-9, pxf-1, R06C1.4, R06F6.8, R07A4.2, R07E5.7, R08A2.7, R08C7.12, R08E3.3, R11A5.6, R12C12.9, R12E2.11, R144.6, rab-1, rab-11.1, rab-14,
rab-30, rab-37, rab-5, rab-6.2, rabs-5, rars-2, ras-2, rbm-26, rer-1, rfgp-1, rfgp-2, rfip-1, rga-9, rgl-1, rgs-1, rgs-3, rhgf-2, rimb-1, rme-1, rme-4, rme-8, rom-1, rom-4, rpl-36A, rpn-13,
rpy-1, rskd-1, rskn-1, rskn-2, sam-4, samp-1, sand-1, sca-1, scp-1, scpl-1, scyl-1, seb-3, sec-16A.1, sec-24.1, sec-24.2, sec-61.B, sec-61.G, sec-62, sec-8, sek-1, sek-3, sel-2, sel-5, sel-7, sel-8,
sem-4, serp-1.1, sftd-3, sgt-1, sid-3, sipa-1, slc-17.4, slc-17.7, slc-36.4, sma-9, smap-1, smg-7, snt-5, snx-1, soap-1, somi-1, sos-1, spat-1, spin-4, SR-famC, srf-3, srpa-68, srsx-17, srsy-2, stim-1,
strt-7, stt-3, suox-1, sup-12, swan-1, syx-5, T04C9.1, T05A12.3, T07F12.2, T09A5.4, T13C2.7, T13H5.1, T16G1.9, T19A6.1, T23F11.4, T23G5.2, T24H7.2, T25B9.9, T25D3.4, T26C5.3, T27E4.1, T27F6.6, tag-250, tag-275, tag-296,
tag-325, tag-335, tag-68, tag-89, tag-97, tald-1, tat-2, tat-5, tax-6, tbc-17, tbc-2, tbc-3, tbc-9, tbcb-1, tfg-1, tmc-2, tmd-2, tmem-258, toc-1, tol-1, top-1, tram-1, trk-1, trpp-8, tsn-1,
ttr-53, tub-1, twk-13, twk-17, twk-23, txdc-17, uba-5, ubc-17, ubh-1, ubql-1, ubxn-4, uda-1, ufm-1, uig-1, unc-104, unc-108, unc-18, unc-2, unc-23, unc-3, unc-32, unc-52, unc-76, unc-98, unk-1,
uso-1, usp-4, vab-1, vab-10, vab-19, vab-2, vacl-14, vav-1, vem-1, VF13D12L.3, vha-10, vha-11, vha-13, vha-16, vha-17, vha-3, vha-7, vha-8, vha-9, vhp-1, vps-11, vps-26, vps-35, vps-41, vps-45,
vps-54, W02D3.4, W02D9.2, W03G11.4, wbp-2, wdr-62, wip-1, wsp-1, wts-1, wwp-1, xpo-7, Y102A11A.9, Y105E8A.2, Y106G6H.14, Y113G7B.11, Y32F6B.1, Y32H12A.8, Y38F1A.2, Y39G8B.1, Y40B10A.9, Y45G5AL.1, Y45G5AM.9, Y47D9A.1, Y47G6A.18, Y48G9A.9,
Y49G5B.1, Y53F4B.12, Y53G8AR.9, Y56A3A.2, Y57G11C.3, Y60A3A.19, Y65A5A.1, Y71F9AL.9, Y73E7A.6, Y73F8A.5, Y75B8A.6, Y92H12A.2, Y92H12A.5, Y9C2UA.1, yap-1, ZC168.2, ZC373.5, ZC487.1, ZC581.9, zfp-3, zipt-11, ZK1073.2, ZK121.2, ZK154.4, ZK287.1,
ZK470.2, ZK632.12, ZK682.7, ZK686.3, ZK816.1, ZK858.6, ZK899.1, ztf-27, zyg-11, zyg-12
